Organism: Macaca mulatta
Source: Gene Ontology annotations
Aspect: biological process
Evidence codes: IBA biological aspect of ancestor; IEA electronic annotation

Genes annotated directly (1):
- NRARP (NOTCH regulated ankyrin repeat protein): involved in, IBA

Genes annotated directly: involved in, IEA (8):
- COL4A1 (collagen type IV alpha 1 chain)
- DLL4 (delta like canonical Notch ligand 4)
- EDNRA (endothelin receptor type A)
- ENG (endoglin)
- GDF2 (growth differentiation factor 2)
- SEMA3E (semaphorin 3E)
- SFRP2 (secreted frizzled related protein 2)
- VEGFA (vascular endothelial growth factor A)

GO term: branching involved in blood vessel morphogenesis
The process of coordinated growth and sprouting of blood vessels giving rise to the organized vascular system.
Identifier: GO:0001569
Parent terms: is a branching morphogenesis of an epithelial tube; part of angiogenesis
